Organism: Homo sapiens
Source: miEAA, NPInter mature

microRNAs (20):
hsa-miR-136-3p, hsa-miR-1470, hsa-miR-1912-3p, hsa-miR-202-3p, hsa-miR-3143, hsa-miR-324-3p, hsa-miR-363-3p, hsa-miR-377-3p, hsa-miR-379-3p, hsa-miR-4266, hsa-miR-4290, hsa-miR-466, hsa-miR-515-3p, hsa-miR-519e-3p, hsa-miR-520d-3p, hsa-miR-524-3p, hsa-miR-561-3p, hsa-miR-576-3p, hsa-miR-608, hsa-miR-93-3p

microRNA set: TRAK1
